Organism: Mus musculus
Source: TransmiR v3, ChIP-seq

Level 1: binding at a predicted promoter (20):
mmu-mir-12205, mmu-mir-101c, mmu-mir-3083b, mmu-mir-6948, mmu-mir-12194, mmu-mir-1893, mmu-mir-1190, mmu-mir-6402, mmu-mir-5620, mmu-mir-7065, mmu-mir-6236, mmu-mir-138-2, mmu-mir-12191, mmu-mir-6546, mmu-mir-8108, mmu-mir-5627, mmu-mir-688, mmu-mir-1970b, mmu-mir-12197, mmu-mir-5624

Level 2: binding at a promoter supported by high-throughput data (45):
mmu-mir-1306, mmu-mir-186, mmu-mir-1927, mmu-mir-1960, mmu-mir-207, mmu-mir-3061, mmu-mir-3067, mmu-mir-3084-2, mmu-mir-3094, mmu-mir-30c-1, mmu-mir-30e, mmu-mir-340, mmu-mir-3473e, mmu-mir-3473g, mmu-mir-350, mmu-mir-3535, mmu-mir-3618, mmu-mir-491, mmu-mir-5133, mmu-mir-5617, mmu-mir-6371, mmu-mir-664, mmu-mir-6897, mmu-mir-6898, mmu-mir-6900,
mmu-mir-6905, mmu-mir-6907, mmu-mir-6958, mmu-mir-6959, mmu-mir-6967-1, mmu-mir-6979, mmu-mir-7015, mmu-mir-7024, mmu-mir-7026, mmu-mir-7068, mmu-mir-7069, mmu-mir-7071, mmu-mir-7073, mmu-mir-7119, mmu-mir-719, mmu-mir-7238, mmu-mir-7650, mmu-mir-7667, mmu-mir-7670, mmu-mir-7674

Transcription factor: Hexim1 (hexamethylene bis-acetamide inducible 1)
